PMID25726713-Compound-49
Homo sapiens, DGIdb

Targets (4):
- CDK4 (cyclin dependent kinase 4): TTD
- CDK6 (cyclin dependent kinase 6): TTD
- MTOR (mechanistic target of rapamycin kinase): TTD
- SMO (smoothened, frizzled class receptor): TTD
